microRNA set: CEP350
Species: Homo sapiens
Database: miEAA, miRTarBase mature

microRNAs (26):
hsa-miR-1229-3p, hsa-miR-1468-3p, hsa-miR-153-3p, hsa-miR-19a-3p, hsa-miR-19b-3p, hsa-miR-30a-5p, hsa-miR-30b-5p, hsa-miR-30c-5p, hsa-miR-30d-5p, hsa-miR-30e-5p, hsa-miR-3606-5p, hsa-miR-3658, hsa-miR-4289, hsa-miR-4426, hsa-miR-4647, hsa-miR-4662b, hsa-miR-4698, hsa-miR-518a-5p, hsa-miR-527, hsa-miR-548aj-5p, hsa-miR-548aw, hsa-miR-548f-5p, hsa-miR-548g-5p, hsa-miR-548x-5p, hsa-miR-616-3p,
hsa-miR-648
